Organism: Homo sapiens
Source: Enrichr library Rummagene transcription factors
Set type: gene sets mined from supplementary tables of open-access papers
Resource: https://rummagene.com/

Genes (31):
SIN3B, SLC17A8, SLC26A5, SLC40A1, SLC7A14, SMARCA4, SNW1, SPATA18, SREBF2, STAT6, SUPT5H, SYNJ2, TAGAP, TECPR2, TET3, THSD7B, TMC3, TNC, TP53, TRIM28, TRPV1, TTLL9, UBR1, UPF3B, VCL,
WDFY3, WDR72, XAB2, ZBTB40, ZFYVE28, ZNF236

Gene set: PMC9810646-41598 2022 27273 MOESM1 ESM.docx-1-ZNF786 ZNF786
Study: PMC9810646
